Organism: Homo sapiens
Source: Gene Ontology annotations
Aspect: molecular function
Evidence codes: IBA biological aspect of ancestor; IEA electronic annotation; ISS sequence or structural similarity; TAS traceable author statement

Genes annotated directly (2):
- RIMKLA (ribosomal modification protein rimK like family member A): enables, TAS; ISS; IBA; IEA
- RIMKLB (ribosomal modification protein rimK like family member B): enables, TAS; ISS; IBA; IEA

GO term: N-acetyl-L-aspartate-L-glutamate ligase activity
Catalysis of the reaction: ATP + N-acetyl-L-aspartate + L-glutamate = ADP + phosphate + N-acetylaspartyl-glutamate.
Identifier: GO:0072590
Parent terms: is a ligase activity, forming carbon-nitrogen bonds
